Phenotype: resistance to chemicals: increased (6-azauracil)
Species: Candida albicans SC5314
Database: Candida Genome Database phenotype annotations
Parent terms: is a resistance to chemicals: increased

Genes whose perturbation gives this phenotype (1):
- FUR1 (uracil phosphoribosyltransferase): null, heterozygous diploid, competitive growth PMID:17604452
